Organism: Candida albicans SC5314
Source: Candida Genome Database phenotype annotations

Genes whose perturbation gives this phenotype (1):
- KRE6 (beta-glucan synthesis-associated protein): null, homozygous diploid, classical genetics PMID:39636210

Phenotype: resistance to chemicals: decreased (nikkomycin)
Parent terms: is a resistance to chemicals: decreased
